Organism: Mus musculus
Source: CellMarker 2.0
Tissue: Inner Ear
Condition: normal

Marker genes (1):
- Sox10 (SRY (sex determining region Y)-box 10): experiment (PMID 31913118)

Cell type: Glial cell, Inner Ear
Cell Ontology: CL:0000125
Papers: Comprehensive transcriptome analysis of cochlear spiral ganglion neurons at multiple ages. eLife 2020 (PMID 31913118)
